glomerulonephritis
Homo sapiens, Harmonizome dataset GeneRIF Biological Term Annotations

A nephritis that causes inflammation of the glomeruli located_in kidney. (Human Disease Ontology, DOID_2921)

Set type: biological term
Association: gene-biological term associations from literature-supported statements describing functions of genes
Measurement: association by literature curation

Genes (86):
- AGTR1 (angiotensin II receptor type 1)
- SMAD1 (SMAD family member 1)
- IL11 (interleukin 11)
- JUND (JunD proto-oncogene, AP-1 transcription factor subunit)
- TNFSF12 (TNF superfamily member 12)
- CLU (clusterin)
- VEGFA (vascular endothelial growth factor A)
- VCAM1 (vascular cell adhesion molecule 1)
- NPHS1 (NPHS1 adhesion molecule, nephrin)
- LAMP2 (lysosome associated membrane protein 2)
- HSPA4 (heat shock protein family A (Hsp70) member 4)
- SRC (SRC proto-oncogene, non-receptor tyrosine kinase)
- HIF1A (hypoxia inducible factor 1 subunit alpha)
- CXCL10 (C-X-C motif chemokine ligand 10)
- KIR2DS4 (killer cell immunoglobulin like receptor, two Ig domains and short cytoplasmic tail 4 (gene/pseudogene))
- CASP1 (caspase 1)
- SGK1 (serum/glucocorticoid regulated kinase 1)
- CCN2 (cellular communication network factor 2)
- KIT (KIT proto-oncogene, receptor tyrosine kinase)
- AKR1B1 (aldo-keto reductase family 1 member B)
- ENO1 (enolase 1)
- NGF (nerve growth factor)
- TIMP1 (TIMP metallopeptidase inhibitor 1)
- S100A9 (S100 calcium binding protein A9)
- NTRK1 (neurotrophic receptor tyrosine kinase 1)
- PON2 (paraoxonase 2)
- TAGLN (transgelin)
- IL10 (interleukin 10)
- HLA-DRB1 (major histocompatibility complex, class II, DR beta 1)
- CYP2C9 (cytochrome P450 family 2 subfamily C member 9)
- CD46 (CD46 molecule)
- C1S (complement C1s)
- S100A8 (S100 calcium binding protein A8)
- PTX3 (pentraxin 3)
- MIR155 (microRNA 155)
- WT1 (WT1 transcription factor)
- PON1 (paraoxonase 1)
- IGK (immunoglobulin kappa locus)
- COL4A3 (collagen type IV alpha 3 chain)
- IL6 (interleukin 6)
- ANKRD1 (ankyrin repeat domain 1)
- PPARD (peroxisome proliferator activated receptor delta)
- FCAR (Fc alpha receptor)
- CXCL9 (C-X-C motif chemokine ligand 9)
- PRKCB (protein kinase C beta)
- MMP2 (matrix metallopeptidase 2)
- CR1 (complement C3b/C4b receptor 1 (Knops blood group))
- TGFB1I1 (transforming growth factor beta 1 induced transcript 1)
- ACE (angiotensin I converting enzyme)
- KITLG (KIT ligand)
- C3 (complement C3)
- PRKCA (protein kinase C alpha)
- STAT4 (signal transducer and activator of transcription 4)
- IL17A (interleukin 17A)
- ALB (albumin)
- AIM2 (absent in melanoma 2)
- CYP3A4 (cytochrome P450 family 3 subfamily A member 4)
- C9 (complement C9)
- C1QC (complement C1q C chain)
- CTLA4 (cytotoxic T-lymphocyte associated protein 4)
- SERPINE1 (serpin family E member 1)
- FCGR3B (Fc gamma receptor IIIb)
- TNF (tumor necrosis factor)
- ELANE (elastase, neutrophil expressed)
- STAT3 (signal transducer and activator of transcription 3)
- C4B (complement C4B (Chido/Rodgers blood group))
- CCL2 (C-C motif chemokine ligand 2)
- TP53 (tumor protein p53)
- ADRB2 (adrenoceptor beta 2)
- TGFB1 (transforming growth factor beta 1)
- EDN1 (endothelin 1)
- TNFRSF11B (TNF receptor superfamily member 11b)
- TRPC6 (transient receptor potential cation channel subfamily C member 6)
- IL18 (interleukin 18)
- IL1B (interleukin 1 beta)
- CFHR5 (complement factor H related 5)
- COL18A1 (collagen type XVIII alpha 1 chain)
- P2RX7 (purinergic receptor P2X 7)
- KIR2DS5 (killer cell immunoglobulin like receptor, two Ig domains and short cytoplasmic tail 5)
- CFH (complement factor H)
- TNFRSF6B (TNF receptor superfamily member 6b)
- MMP9 (matrix metallopeptidase 9)
- TLR3 (toll like receptor 3)
- PLG (plasminogen)
- MPO (myeloperoxidase)
- ICAM1 (intercellular adhesion molecule 1)
